# Highly expressed in Amniotic epithelial cell

Organism: Homo sapiens
Source: miEAA, Cellular miRNAome Highly expressed mature

microRNAs (10):
hsa-let-7a-5p, hsa-let-7f-5p, hsa-miR-127-3p, hsa-miR-181a-5p, hsa-miR-21-5p, hsa-miR-22-3p, hsa-miR-26a-5p, hsa-miR-27a-3p, hsa-miR-92a-3p, hsa-miR-99b-5p
